Transcription factor: ARG80 (Arg80p)
Species: Saccharomyces cerevisiae
Database: TFLink, small-scale evidence

Targets (6):
- ARG1 (argininosuccinate synthase): array technology/partial DNA sequence identification by hybridization,chromatin immunoprecipitation assay,tag visualisation by enzyme assay [Yeastract]; PMID 15289616, 12024015, 20385592, 24170807
- ARG3 (ornithine carbamoyltransferase): array technology/partial DNA sequence identification by hybridization,chromatin immunoprecipitation array,electrophoretic mobility shift assay [Yeastract]; PMID 12399584, 2017180, 15343339, 20385592, 24170807
- ARG56 (bifunctional acetylglutamate kinase/N-acetyl-gamma-glutamyl-phosphate reductase): array technology/partial DNA sequence identification by hybridization,chromatin immunoprecipitation array,electrophoretic mobility shift assay [Yeastract]; PMID 12399584, 2017180, 15343339, 20385592, 16709784, 2005902 and 1 more
- CAR1 (arginase): array technology/partial DNA sequence identification by hybridization,electrophoretic mobility shift assay,enzymatic study,experimental participant identification,tag visualisation by enzyme assay [Yeastract]; PMID 2017180, 20385592, 24092741, 24170807, 9065690, 8212891
- CAR2 (ornithine-oxo-acid transaminase): array technology/partial DNA sequence identification by hybridization,electrophoretic mobility shift assay,experimental participant identification [Yeastract]; PMID 20385592, 24092741, 24170807, 2017180
- SAG1 (Sag1p): experimental participant identification [Yeastract]; PMID 24092741, 24170807
